Organism: Mus musculus
Source: miEAA, GO Annotations indirect mature

microRNAs (62):
- mmu-miR-99b-5p
- mmu-miR-3087-3p
- mmu-miR-182-5p
- mmu-miR-666-3p
- mmu-miR-467h
- mmu-miR-199a-3p
- mmu-miR-9-5p
- mmu-miR-380-3p
- mmu-miR-342-5p
- mmu-miR-467e-5p
- mmu-miR-124-3p
- mmu-miR-709
- mmu-miR-342-3p
- mmu-let-7b-5p
- mmu-miR-466q
- mmu-miR-370-3p
- mmu-miR-10b-5p
- mmu-miR-344e-3p
- mmu-miR-29b-1-5p
- mmu-miR-214-3p
- mmu-miR-362-3p
- mmu-miR-466i-3p
- mmu-miR-10a-3p
- mmu-miR-410-3p
- mmu-miR-181a-5p
- mmu-miR-129-1-3p
- mmu-miR-210-3p
- mmu-miR-134-5p
- mmu-miR-24-3p
- mmu-miR-10a-5p
- mmu-miR-155-5p
- mmu-miR-3085-3p
- mmu-miR-150-5p
- mmu-miR-101a-3p
- mmu-miR-467f
- mmu-miR-34b-5p
- mmu-miR-7b-5p
- mmu-miR-340-5p
- mmu-miR-344d-3p
- mmu-miR-329-3p
- mmu-miR-3089-5p
- mmu-miR-467b-5p
- mmu-miR-27a-5p
- mmu-miR-1199-5p
- mmu-miR-466f-3p
- mmu-miR-129-2-3p
- mmu-miR-129-5p
- mmu-miR-1195
- mmu-miR-7a-5p
- mmu-miR-15a-5p
- mmu-miR-377-3p
- mmu-miR-22-3p
- mmu-miR-362-5p
- mmu-miR-3064-5p
- mmu-miR-17-5p
- mmu-miR-703
- mmu-miR-188-5p
- mmu-miR-669c-3p
- mmu-miR-149-5p
- mmu-miR-7001-3p
- mmu-miR-335-3p
- mmu-miR-3064-3p

microRNA set: positive regulation of lipid biosynthetic process (GO:0046889)
